Organism: Rattus norvegicus
Source: Rat Genome Database disease ontology annotations
Evidence codes: ISO sequence orthology

Genes annotated directly (1):
- Lmna (lamin A/C): ISO from OMIM; ISO from ClinVar PMID:10080180; ISO from ClinVar PMID:27896284

Disease: dilated cardiomyopathy-hypergonadotropic hypogonadism syndrome
A syndrome characterized by dilated cardiomyopathy and hypergonadotropic hypogonadism that has material basis in heterozygous mutation in the LMNA gene on chromosome 1q22.
Identifier: DOID:0111584
Synonyms: cardiogenital syndrome; cardiomyopathy with primary testicular failure; congestive cardiomyopathy-hypergonadotropic hypogonadism syndrome; congestive cardiomyopathy with hypergonadotropic hypogonadism; congestive or dilated cardiomyopathy with hypergonadotropic hypogonadism; dilated cardiomyopathy with hypergonadotropic hypogonadism
Parent terms: is a autosomal dominant disease; is a dilated cardiomyopathy; is a gonadal dysgenesis; is a syndrome; is a Laminopathies
